low-density lipoprotein particle receptor activity
Bos taurus, Gene Ontology annotations

Combining with a low-density lipoprotein particle and delivering the low-density lipoprotein particle into the cell via endocytosis.

Identifier: GO:0005041
Synonyms: LDL receptor; LDLR activity
Parent terms: is a lipoprotein particle receptor activity
Aspect: molecular function
Evidence codes: IBA biological aspect of ancestor; IEA electronic annotation

Genes annotated directly (6):
- CD36 (CD36 molecule (CD36 blood group)): enables, IBA
- CXCL16 (C-X-C motif chemokine ligand 16): enables, IEA; IBA
- LDLR (low density lipoprotein receptor): enables, IBA; IEA
- LOC518526 (CD36 molecule (thrombospondin receptor)): enables, IBA
- OLR1 (oxidized low density lipoprotein receptor 1): enables, IBA
- STAB2 (stabilin 2): enables, IBA; IEA

Genes annotated directly: enables, IEA (4):
LRP10, LRP6, LRP8, STAB1
